Set: GOBP_RESPONSE_TO_BILE_ACID
Species: Homo sapiens
Database: MSigDB 2026.2.Hs, GO biological process
Description: response to bile acid
Exact source: GO:1903412

Members (6):
VDR, DGKQ, NR1H4, ALAS1, ABCB4, GPBAR1
